Organism: Mus musculus
Source: Gene Ontology annotations
Aspect: biological process
Evidence codes: IMP mutant phenotype

Genes annotated directly (2):
- Scn11a (sodium channel, voltage-gated, type XI, alpha): involved in, IMP PMID:27224030
- Slc12a5 (solute carrier family 12, member 5): acts upstream of or within, IMP PMID:15813942

GO term: thermosensory behavior
Behavior that is dependent upon the sensation of temperature.
Identifier: GO:0040040
Synonyms: behavioral response to temperature stimulus; behavioural response to temperature stimulus; thermosensory behaviour
Parent terms: is a behavior; is a response to temperature stimulus
